Pulmonary Disease Chronic Obstructive
Homo sapiens, miEAA, MNDR precursor

microRNAs (12):
hsa-mir-663a hsa-mir-1184-1 hsa-mir-124-3 hsa-mir-664a hsa-mir-151a hsa-mir-1972-1 hsa-mir-509-1 hsa-mir-451a hsa-mir-203a hsa-mir-486-1 hsa-mir-124-2 hsa-mir-371a
